catecholaminergic polymorphic ventricular tachycardia 4
Homo sapiens, Rat Genome Database disease ontology annotations

A catecholaminergic polymorphic ventricular tachycardia that is characterized by autosomal dominant inheritance and has material basis in heterozygous mutation in the CALM1 gene on chromosome 14q32.

Identifier: DOID:0060678
Synonyms: CPVT4; CVPT4
Parent terms: is a catecholaminergic polymorphic ventricular tachycardia
Evidence codes: IAGP association of genotype and phenotype

Genes annotated directly (1):
- CALM1 (calmodulin 1): IAGP from OMIM; IAGP from ClinVar PMID:11569915; IAGP from ClinVar PMID:17576681; 5 more
